Set: triciribine
Species: Homo sapiens
Database: Harmonizome dataset CTD Gene-Chemical Interactions
Description: A nucleoside analogue in which the nucleobase portion is a 1,4,5,6,8-pentaazaacenaphthylene ring system substituted with an amino group at position 3, and a methyl group at position 5 and is bound to the beta-D-ribofuranosyl moiety by an N(1)-glycosidic linkage. (Chemical Entities of Biological Interest Ontology, CHEBI_65310)
Link: http://ctdbase.org/detail.go?type=chem&acc=C023764
Set type: chemical
Association: gene-chemical associations by manual literature curation
Measurement: association by literature curation

Genes (7):
- BAX (BCL2 associated X, apoptosis regulator)
- AKT1 (AKT serine/threonine kinase 1)
- PHB1 (prohibitin 1)
- HRAS (HRas proto-oncogene, GTPase)
- FSHB (follicle stimulating hormone subunit beta)
- AKT2 (AKT serine/threonine kinase 2)
- MMP2 (matrix metallopeptidase 2)
